neuromuscular junction development (GO:0007528)
Drosophila melanogaster, FlyEnrichr library GO Biological Process GeneRIF

Set type: genes linked to the term through PubMed papers that mention both

Genes (16):
Acam, Cog7, myo, Nlg4, Notum, Nrx-1, orb2, pix, PlexB, Prosap, Rab1, sau, scrib, Sema2b, tkv, wg
